Organism: Homo sapiens
Source: Enrichr library Orphanet Augmented 2021
Set type: genes associated with a disease
Resource: http://www.orphadata.org/

Genes (103):
EXOC6B, PHF2, PCDHGB7, GTF2I, LRP6, PACS2, SEMA6C, HECTD2, ADD1, GPRC5B, EPN2, ZNF358, FHOD3, ARHGAP21, RBFOX2, CTIF, LIMCH1, TMEM47, NBEA, CASKIN2, MTSS2, ARHGAP35, KLHL41, ARHGEF12, CDC42BPB,
PRICKLE2, ZBTB47, CACNA2D1, TSPAN9, SUN1, ZBTB4, PIP4K2B, DYNC1LI2, CDC42BPA, NFE2L1, MAP4, UNC13B, PRRC2B, TNS2, ADCY6, AFF4, NDST1, ATN1, TAOK2, APP, CD99L2, MPDZ, SPTAN1, FAM168A, SMG6,
SYNM, THRA, DCTN1, KIF1B, ARHGEF17, RABGAP1, ATP2A2, NUAK1, TOM1L2, PARD3B, DAB2IP, BMPR2, ZFYVE9, GBF1, MAPRE3, MAST2, TEF, DYNC1H1, ABL1, PTPN21, HERC2, MEGF8, ZCCHC14, CACHD1, GPRASP2,
SYNPO, ZNF629, TRIO, DMPK, PCDHGC3, PAFAH1B1, RGMB, UBR3, PKD1, SPTBN1, CAMSAP2, MPRIP, RAB11FIP3, ZNF608, LAMB2, FBXL7, DYRK1B, MEF2A, MRTFB, WNK1, ZNF664, DST, TRAK1, DAG1, SIK2,
ATRN, DIP2C, BACE1

Gene set: NON RARE IN EUROPE: Metabolic syndrome ORPHA:411969
